Organism: Rattus norvegicus
Source: Gene Ontology annotations
Aspect: biological process
Evidence codes: ISO sequence orthology

Genes annotated directly (2):
- B4galt1 (beta-1,4-galactosyltransferase 1): acts upstream of or within, ISO
- Bax (BCL2 associated X, apoptosis regulator): acts upstream of or within, ISO

Further genes annotated to more specific terms (11):
- Areg (amphiregulin)
- Irf2bpl (interferon regulatory factor 2 binding protein-like)
- Lhcgr (luteinizing hormone/choriogonadotropin receptor)
- Med1 (mediator complex subunit 1)
- Ncoa3 (nuclear receptor coactivator 3)
- Nell2 (neural EGFL like 2)
- Phb2 (prohibitin 2)
- Stat5a (signal transducer and activator of transcription 5A)
- Stat5b (signal transducer and activator of transcription 5B)
- Tgfb1 (transforming growth factor, beta 1)
- Wnt5a (Wnt family member 5A)

GO term: development of animal secondary sexual characteristics
The process whose specific outcome is the progression of the secondary sexual characteristics over time, from their formation to the mature structures. In mammals, examples include growth of axillary, chest, and pubic hair, voice changes, testicular/penile enlargement, breast development and menstrual periods. Development occurs in response to sex hormone secretion.
Identifier: GO:0045136
Synonyms: development of secondary sexual characteristics; development of secondary sexual characteristics, sensu Metazoa
Parent terms: is a developmental process involved in reproduction; part of multicellular organism development; part of sex differentiation
Child terms with annotated genes: development of animal secondary female sexual characteristics (10); development of animal secondary male sexual characteristics (3)
